microRNA set: MIR846
Organism: Arabidopsis thaliana
Source: miEAA, miRBase Family precursor

microRNAs (1):
- ath-MIR846
